Disease: hypoinsulinemic hypoglycemia and body hemihypertrophy
Species: Homo sapiens
Database: GenCC gene-disease validity submissions
Identifier: MONDO:0009416

Genes (1):
- AKT2 (AKT serine/threonine kinase 2): strong (autosomal dominant, Labcorp Genetics (formerly Invitae)) PMID:21979934 PMID:24285683; supportive (autosomal dominant, Orphanet) PMID:21979934 PMID:24285683; definitive (autosomal dominant, G2P) PMID:21979934 PMID:24285683; strong (autosomal dominant, PanelApp Australia) PMID:21979934 PMID:24285683; 1 more
